maple syrup urine disease type II
Homo sapiens, Rat Genome Database disease ontology annotations

A maple syrup urine disease that has material basis in homozygous or compound heterozygous mutation in the DBT gene, which encodes a subunit of the branched-chain alpha-keto acid dehydrogenase complex (BCKDC), on chromosome 1p21.

Identifier: DOID:0061207
Synonyms: DBT-RELATED DISORDER; Intermediate Maple Syrup Urine Disease Type 2; Maple Syrup Urine Disease, Type 2; MSUD2
Parent terms: is a autosomal recessive disease; is a maple syrup urine disease
Evidence codes: IAGP association of genotype and phenotype; ISS sequence or structural similarity

Genes annotated directly (1):
- DBT (dihydrolipoamide branched chain transacylase E2): IAGP from ClinVar; IAGP from OMIM; IAGP from ClinVar PMID:14517957; 7 more
